keratosis palmoplantaris striata 2
Xenopus laevis, Alliance of Genome Resources disease annotations

A keratosis palmoplantaris striata that is characterized by linear hyperkeratosis of the palms, which is particularly evident in affected individuals who perform manual labor and that has material basis in heterozygous mutation in the DSP gene on chromosome 6p24.

Identifier: DOID:0081109
Synonyms: Keratoderma, Palmoplantar, Striate Form II; Keratosis Palmoplantaris Striata II; KPPS2; PPKS2; SPPK2; Striate Palmoplantar Keratoderma II
Parent terms: is a autosomal dominant disease; is a keratosis palmoplantaris striata
Evidence codes: IEA electronic annotation

Associated genes (2):
- dsp.S (desmoplakin S homeolog): implicated via orthology, IEA based on DSP (Hsa)
- dsp.L (desmoplakin L homeolog): implicated via orthology, IEA based on DSP (Hsa)
